GO term: positive regulation of glycolytic process
Species: Sus scrofa
Database: Gene Ontology annotations
Description: Any process that activates or increases the frequency, rate or extent of glycolysis.
Identifier: GO:0045821
Synonyms: up regulation of glycolysis; up-regulation of glycolysis; upregulation of glycolysis
Parent terms: is a regulation of glycolytic process; is a positive regulation of purine nucleotide catabolic process; is a positive regulation of carbohydrate metabolic process; is a positive regulation of ATP metabolic process
Regulates: positively regulates glycolytic process
Aspect: biological process
Evidence codes: IEA electronic annotation; ISS sequence or structural similarity

Genes annotated directly (1):
- PRKAA1 (protein kinase AMP-activated catalytic subunit alpha 1): involved in, ISS

Genes annotated directly: involved in, IEA (8):
APP, INS, MLXIPL, P2RX7, PRXL2C, PSEN1, SRC, UCHL1
